Organism: Homo sapiens
Source: Enrichr library Elsevier Pathway Collection
Set type: genes taking part in a curated pathway
Resource: http://www.transgene.ru/disease-pathways/

Genes (20):
- IL13 (interleukin 13)
- DNAJC5 (DnaJ heat shock protein family (Hsp40) member C5)
- IL4 (interleukin 4)
- PDPK1 (3-phosphoinositide dependent protein kinase 1)
- MARCKS (myristoylated alanine rich protein kinase C substrate)
- ITPR1 (inositol 1,4,5-trisphosphate receptor type 1)
- ROCK1 (Rho associated coiled-coil containing protein kinase 1)
- EGF (epidermal growth factor)
- MUC5AC (mucin 5AC, oligomeric mucus/gel-forming)
- IL4R (interleukin 4 receptor)
- SYT2 (synaptotagmin 2)
- PTK2 (protein tyrosine kinase 2)
- GRB2 (growth factor receptor bound protein 2)
- VAMP8 (vesicle associated membrane protein 8)
- HSPA1A (heat shock protein family A (Hsp70) member 1A)
- IL13RA1 (interleukin 13 receptor subunit alpha 1)
- SHC1 (SHC adaptor protein 1)
- PLCG1 (phospholipase C gamma 1)
- EGFR (epidermal growth factor receptor)
- JAK1 (Janus kinase 1)

Gene list: Goblet-Cell Exocytosis in Asthma
